GO term: lipoyl(octanoyl) transferase activity
Species: Mus musculus
Database: Gene Ontology annotations
Description: Catalysis of the reaction: L-lysyl-[protein] + octanoyl-[ACP] = H+ + holo-[ACP] + N6-octanoyl-L-lysyl-[protein].
Identifier: GO:0033819
Synonyms: lipoate/octanoate transferase activity; lipoyl (octanoyl)-acyl carrier protein:protein transferase activity; lipoyl (octanoyl)-acyl-carrier-protein-protein N-lipoyltransferase activity; octanoyl-acyl carrier protein-protein N-octanoyltransferase activity; octanoyl-acyl-carrier-protein-protein N-octanoyltransferase activity; octanoyl-acyl-carrier-protein:protein N-octanoyltransferase activity
Parent terms: is a acyltransferase activity, transferring groups other than amino-acyl groups; is a catalytic activity, acting on a protein
Aspect: molecular function
Evidence codes: IBA biological aspect of ancestor; IDA direct assay; IEA electronic annotation

Genes annotated directly (1):
- Lipt2 (lipoyl(octanoyl) transferase 2 (putative)): enables, IDA PMID:29987032; IDA (part of protein lipoylation) PMID:29987032; IEA; IBA
